Organism: Homo sapiens
Source: Enrichr library PFOCR Pathways 2023
Set type: genes read from a pathway figure of a published paper
Resource: https://pfocr.wikipathways.org/

Genes (28):
STAT3, MAPK1, TIMP1, MAK, SOCS3, MMP1A, GRB2, FOS, APOC2, MAPK3, APOC1, MMP1, JAK2, STAT5B, SERPINA3, CCL2, LIF, TYK2, SERPINA3N, RAC1, JAK1, MMP13, SERPINA3C, CCL12, OSM,
SERPINA3K, SERPINA3M, STAT5A

Gene list: PMC6923859 F4
Study: PMC6923859
